Organism: Caenorhabditis elegans
Source: WormEnrichr library GO Molecular Function GeneRIF Predicted zscore
Set type: genes predicted for the term from their co-expression with genes already linked to it

Genes (200):
T23F2.2, alg-1, acy-3, ccb-1, unc-41, Y54G2A.26, mig-10, lin-17, scd-1, C29H12.6, B0198.3, R03H10.2, egl-19, zfh-2, W05B5.1, gfrl-1, hlh-30, dep-1, frm-7, hda-4, lim-9, dmd-6, rsbp-1, wrk-1, miz-1,
tpa-1, mab-31, madd-2, K05F1.6, bug-1, apl-1, deb-1, exc-7, sup-12, ddr-2, unc-44, spc-1, egl-30, unc-2, lron-3, bicd-1, cpna-5, soc-2, rfip-1, F57A8.1, syg-1, lev-10, unc-43, rgs-6, unc-16,
mig-6, lin-59, unc-10, cdk-14, Y43F8C.3, frm-3, vhp-1, ZC190.4, fmil-1, slo-1, F43B10.1, dlk-1, kin-20, sup-37, dyc-1, F14B8.5, W05F2.4, blmp-1, hlb-1, jmjd-3.1, F26F12.3, sad-1, rga-5, unc-103, T19C3.4,
nep-21, acy-1, rig-6, nhr-14, unc-14, mlk-1, ptp-1, unc-83, jnk-1, gbb-1, atgp-1, dyn-1, tmem-24, egl-44, gid-2, K09F5.6, pac-1, W06H8.6, F53A10.2, eps-8, jph-1, tag-278, F54E4.3, ptp-3, unc-64,
camt-1, asd-2, cdh-9, spv-1, C02B10.3, unc-18, lec-3, bam-2, ZK287.1, F10G8.8, T28D6.4, rhgf-1, fdgt-1, rig-3, rpy-1, C11E4.6, Y64G10A.7, unc-1, egl-8, unc-73, tsp-14, shn-1, F11D5.1, klc-2, wdr-62,
clip-1, tmc-2, ZK265.7, jac-1, mpz-1, hif-1, ttbk-7, inx-1, exc-5, unc-49, W03G11.4, unc-9, pat-2, unc-70, unc-36, zag-1, F33G12.6, nlg-1, sma-9, plx-2, nlr-1, toca-1, unc-115, C34F6.10, uig-1,
pes-4, ldb-1, vab-3, saeg-1, unc-13, egl-15, rrc-1, pqn-18, kin-29, ephx-1, sem-4, gpb-1, ajm-1, tmem-184, ftt-2, klp-4, dnbp-1, kin-2, magu-2, fln-2, nhr-1, sdpn-1, F42C5.9, egl-13, unc-53,
zfp-1, mig-39, nrx-1, T13H5.1, nhr-3, plc-1, T14B1.1, inx-5, dys-1, efn-2, pry-1, clc-8, lrch-1, F32B5.7, F28E10.1, lin-14, H11E01.3, unc-96, unc-82, aex-3, H10E21.5, tax-6, frm-2, pitp-1, syd-1

Gene set: enhancer binding (GO:0035326)
